Organism: Homo sapiens
Source: miEAA, miRPathDB GO Biological process mature

microRNAs (1):
hsa-miR-100-5p

microRNA set: positive regulation of intrinsic apoptotic signaling pathway by p53 class mediator
